transketolase activity
Canis lupus familiaris, Gene Ontology annotations

Catalysis of the reversible transfer of a 2-carbon ketol group (CH2OH-CO-) from a ketose phosphate donor to an aldose phosphate acceptor.

Identifier: GO:0004802
Parent terms: is a transketolase or transaldolase activity
Aspect: molecular function
Evidence codes: IBA biological aspect of ancestor; IEA electronic annotation

Genes annotated directly (2):
- TKTL1 (transketolase like 1): enables, IEA
- TKT (transketolase): enables, IEA; IBA
